Organism: Danio rerio
Source: Alliance of Genome Resources disease annotations
Evidence codes: IEA electronic annotation

Associated genes (4):
- ccl35.2 (chemokine (C-C motif) ligand 35, duplicate 2): marker via orthology, IEA based on CCL4 (Hsa)
- ccl35.1 (chemokine (C-C motif) ligand 35, duplicate 1): marker via orthology, IEA based on CCL4 (Hsa)
- tlr9 (toll-like receptor 9): marker via orthology, IEA based on Tlr9 (Rno)
- tlr4ba (toll-like receptor 4b, duplicate a): marker via orthology, IEA based on Tlr4 (Rno)

Disease: mastitis
A breast disease characterized by painful infection of the breast tissue.
Identifier: DOID:10690
Synonyms: breast inflammation; inflammatory breast disease; inflammatory disease of breast
Parent terms: is a breast disease; is a Puerperal Disorders
